MP_GENERALIZED_EDEMA
Mus musculus, MSigDB 2026.2.Mm, Mammalian Phenotype Ontology

generalized abnormal accumulation of fluid beneath the skin, or in one or more cavities of the body

Exact source: MP:0013807

Members (5):
Dbnl Memo1 Parva Myh10 Bpnt1
